# PMC9288482-41419 2022 5078 MOESM12 ESM.xlsx-PDO1 Vs PDO1 KIT-KO-Table S4 Differential Gene Expression Analyses Between KIT-negative And KIT-positive Subcutaneous Tumors KIT

Organism: Homo sapiens
Source: Enrichr library Rummagene kinases
Set type: gene sets mined from supplementary tables of open-access papers
Resource: https://rummagene.com/

Genes (1321):
ABAT, ABCC10, ABCC3, ABCD1, ABCD3, ABCG1, ABHD12, ABHD2, ABHD4, ABRA, ACAA1, ACAA2, ACAT1, ACE2, ACER2, ACKR2, ACSF2, ACSL5, ACSM3, ACVR1B, ACVRL1, ADAR, ADCK2, ADCY1, ADIPOR2,
ADM, ADORA1, AFTPH, AGBL4, AGK, AGO1, AGPAT2, AGR2, AGT, AHCYL1, AHCYL2, AHNAK2, AIP, AK1, AKAP1, AKAP8L, AKR1A1, AKR1B10, AKR1B15, ALAD, ALDH18A1, ALDH2, ALDH3A1, ALDH3B1, ALG12,
ALOX12B, ALOX15B, AMHR2, AMOTL2, ANK3, ANKRD11, ANKRD13B, ANLN, ANO6, ANPEP, ANXA11, ANXA4, APCDD1, APLP2, APOBEC1, APOBEC3B, APOBEC3D, APOBEC3F, APOBEC3G, APOBEC3H, APOE, APOL6, APPL2, AQP6, AQP8,
ARAP3, ARCN1, ARFGEF2, ARG2, ARGLU1, ARHGAP18, ARHGAP39, ARL11, ARL6IP1, ARL8B, ARMCX4, ARRDC3, ASCL5, ASIC4, ASPM, ASS1, ASTN2, ATAD3A, ATAD3B, ATAD3C, ATAT1, ATOH1, ATP1A1, ATP1A4, ATP5F1A,
ATP5F1B, ATP5F1C, ATP5F1E, ATP5F1EP2, ATP5IF1, ATP5MC2, ATP5MG, ATP5MGL, ATP5PB, ATP5PF, ATP6V0B, ATP6V0D1, ATP6V1E2, ATP7B, ATP8B1, ATP9A, ATRIP, ATXN1, AURKA, B3GALT6, B4GALNT4, BAMBI, BBC3, BCAP31, BGN,
BHLHE22, BHLHE40, BIN2, BLCAP, BMP7, BMX, BOD1, BOD1L2, BORA, BORCS7, BPHL, BRD2, BSG, BST2, BTG1, C1GALT1, C3, C6, CAB39L, CABS1, CACNA1F, CACNB2, CALB1, CALR, CAPN2,
CAPN6, CAPZA1, CAPZB, CARD11, CARMIL1, CASP1, CASP4, CASP5, CAT, CBX8, CCDC85C, CCDC91, CCL20, CCN2, CCNB2, CCNL2, CCT6A, CD38, CD55, CD63, CD81, CD99, CDA, CDC20B, CDC25B,
CDC42, CDC50B, CDC5L, CDCA7L, CDH17, CDHR1, CDHR2, CDK1, CDK10, CDK5RAP3, CDKN1B, CDON, CDS2, CDYL, CEACAM1, CEACAM21, CEACAM5, CEACAM6, CEACAM7, CEL, CELF1, CELSR1, CES1, CES1P1, CES3,
CFAP141, CFAP418, CFAP44, CFAP90, CFL1, CFLAR, CHDH, CHGA, CHMP1A, CHMP4B, CHMP4BP1, CHMP4C, CHMP5, CHP2, CHPF, CHPT1, CHST13, CILP, CKB, CLCNKA, CLCNKB, CLDN1, CLDN4, CLEC14A, CLEC3B,
CLEC4D, CLU, CLYBL, CMA1, CNBP, CNIH4, CNNM4, CNOT1, CNR1, CNR2, CNTNAP5, COG3, COL10A1, COL3A1, COL5A2, COMMD7, COMT, COPS9, CORO1C, COTL1, COX7B, CPA6, CPD, CPLANE2, CPNE1,
CPNE3, CPS1, CPT1A, CRAT, CRCP, CRELD2, CRIP3, CRTAP, CRY1, CRY2, CRYL1, CRYZ, CSDE1, CSF1R, CSGALNACT2, CSNK2A1, CSNK2A2, CSNK2A3, CSRP2, CSTPP1, CTDSP2, CTH, CTNNBIP1, CTNND1, CTNND2,
CTSA, CTSB, CTSH, CTSL, CTSS, CTSV, CTSZ, CUX1, CXCL17, CXCR6, CYB561D1, CYB5D2, CYGB, CYP24A1, CYP2W1, DAB2, DAG1, DDB1, DDB2, DDIT3, DDX17, DDX31, DDX39A, DDX3Y, DDX60,
DEFB1, DENND1A, DENND1C, DGAT2, DGCR8, DGKI, DHH, DIDO1, DIO2, DIO3, DLC1, DLX5, DMP1, DMRTA2, DMTN, DNAJC5, DNAJC6, DNAJC9, DNHD1, DOK4, DOP1A, DSG4, DSP, DSTN, DTWD2,
DUSP16, DUSP6, DVL1, DVL1P1, EBI3, EBPL, ECD, EDAR, EDARADD, EEF1A1, EEF1A1P5, EFNA1, EFNB2, EFR3A, EHD1, EHMT2, EI24, EIF2AK4, EIF3F, EIF3I, EIF5A, EIF5AL1, ELAPOR1, ELF3, ELK3,
ELMO3, ELOA, EMC10, EMILIN3, EMP1, EMP2, ENDOD1, ENO1, EPAS1, EPB41, EPB41L1, EPB41L2, EPB41L4B, EPDR1, EPHA2, EPHB1, EPHB2, EPHB3, EPHX2, EPS8L1, ERAL1, ERBB3, ERC2, ERFL, ERGIC1,
ERLN, ERO1A, ERO1B, ERP27, ESYT2, ETHE1, EVC2, EXOC4, F11R, FAABTP, FABP1, FADS1, FADS2, FAM110A, FAM120A, FAM13A, FAM181B, FAM32A, FAM3A, FAM3B, FAM3D, FAM90A1, FAM90A10, FAM90A12, FAM90A13,
FAM90A14, FAM90A15, FAM90A16, FAM90A17, FAM90A18, FAM90A19, FAM90A20, FAM90A22, FAM90A23, FAM90A24, FAM90A26, FAM90A27P, FAM90A2P, FAM90A5, FAM90A7, FAM90A8, FAM90A9, FAR2, FAT1, FCGR1A, FCGR1BP, FERMT1, FGF20, FHOD3, FKBP10,
FKTN, FLII, FMN1, FN1, FNBP1, FNBP1L, FNDC3B, FNDC5, FOS, FOSL2, FOXN4, FREM2, FSTL1, FTL, FUCA2, FXYD3, FZD7, GABRB1, GALNT2, GAMT, GCAT, GCC2, GCLC, GCNT3, GDE1,
GDPD3, GET1, GFRA2, GGH, GGT1, GGT2P, GGT3P, GGTLC1, GGTLC2, GGTLC3, GHITM, GID8, GIMAP5, GLB1, GNAS, GNAT2, GNE, GOLIM4, GOLM1, GORAB, GP5, GPA33, GPC3, GPD1L, GPR15LG,
GPRC5A, GPT2, GPX3, GRAMD1C, GRHL3, GRIA1, GRPEL1, GSTM2, GTPBP2, GUCA2A, H1-0, H1-2, H2AC25, HAAO, HACD3, HADHA, HAGH, HBB, HBD, HBP1, HCAR1, HDAC1, HDAC2, HDGF, HDLBP,
HERPUD1, HHATL, HHLA1, HIGD1A, HIPK1, HM13, HMGCS2, HNRNPH1, HOXA10, HOXA11, HOXA6, HOXB6, HOXC4, HOXD9, HP1BP3, HRH2, HSD11B2, HSP90AA1, HSP90AA4P, HSP90AB1, HSP90AB3P, HSP90B1, HSP90B2P, HSPA1A, HSPA5,
HSPD1, HTR2C, HTRA4, IARS2, ICA1, ICMT, ID1, ID2, IFFO2, IFI27, IFI27L1, IFI27L2, IFI44, IFI44L, IFIT1, IFIT1B, IFITM1, IFITM3, IFNGR2, IGSF3, IL10RA, IL11RA, IL12A, IL17D, IL17RE,
IL2RG, IL33, IL6R, IMP3, INPP5A, IPO13, IQSEC1, IRAG1, IRF7, IRX1, ISG15, ISM2, ITGA3, ITK, ITPR2, ITPRIPL2, IZUMO1R, KALRN, KAT14, KATNAL2, KCNA2, KCNK12, KCNN4, KCTD3, KDELR1,
KDM5A, KDM5D, KHDRBS1, KIAA0319L, KIAA1191, KIAA2013, KIF3B, KIRREL1, KIT, KLF10, KLHDC3, KRT20, KRT23, KRTAP5-10, KRTAP5-2, KRTAP5-5, KRTAP5-7, KSR1, KYAT3, LAD1, LAGE3, LAMB3, LAMP2, LAPTM4B, LAPTM5,
LBH, LCE1B, LCE1C, LCE1E, LCK, LCTL, LDB3, LDHA, LECT2, LENEP, LENG8, LGALS3, LGALS4, LGALS9, LGALS9B, LGALS9C, LGR5, LGSN, LIN54, LINS1, LIPH, LITAF, LMO7, LRP1, LRP1B,
LRP3, LRRC3, LRRC37A, LRRC37A2, LRRC37A3, LRRC37B, LRRC42, LRRC59, LRRC66, LRRC8B, LRRFIP2, LRSAM1, LSM14B, LTBP1, LTBP2, LTF, LUC7L, LURAP1, LUZP1, LY75, LY75-CD302, LYPLA2, LZTS3, MACROH2A1, MAFA,
MAGEB1, MAGEB2, MAGEB4, MAGED1, MAL2, MALSU1, MANSC4, MAP3K13, MAP3K7, MAPKAPK2, MAPRE2, MARCKSL1, MARK4, MARVELD1, MAT2A, MAZ, MBD6, MCM4, MCU, MDH2, MDM4, MEAK7, MECR, MED17, MEGF6,
MEP1A, MFAP4, MFHAS1, MFSD6, MGA, MIEN1, MINDY1, MINDY3, MISP, MKNK1, MKRN1, MKRN4P, MLF1, MMP2, MMS22L, MOV10, MPC2, MPHOSPH8, MPP1, MRPL32, MRPL33, MRPS16, MRPS5, MSL1, MT1X,
MT2A, MTF1, MTOR, MTUS2, MUC13, MUC20, MUC5B, MUC6, MUL1, MX1, MX2, MXD1, MXI1, MYBPHL, MYDGF, MYH1, MYH6, MYL1, MYO18A, MYO1A, MYO1D, MYO5B, MYO7A, MYORG, MYSM1,
NAB1, NANS, NAT8, NAT8B, NBEAL2, NCAPD3, NCAPG2, NCDN, NCKAP1, NCOA1, NDC1, NDRG1, NDRG3, NDST1, NDUFA1, NDUFAF5, NDUFB10, NDUFS2, NDUFV3, NEDD9, NELFA, NELFCD, NELL2, NEU1, NEURL1B,
NF1, NFE2L3, NFIA, NHERF1, NHSL3, NLN, NLRP1, NNAT, NOC2L, NOL4L, NOX1, NPC1, NPM3, NPNT, NPPB, NPR2, NPY4R, NPY4R2, NQO1, NR1H3, NR6A1, NRDC, NRM, NUDT4, NUFIP2,
NUTM2A, NUTM2B, NUTM2D, NUTM2E, NUTM2F, NUTM2G, OAF, OARD1, OAS1, OAS2, OAS3, OASL, OAT, OAZ1, OBSCN, ODAM, ODR4, OGT, OLFM3, OSBPL2, OSBPL9, OSER1, OST4, OTUD1, OTUD3,
P2RY10, P3H4, P4HA1, P4HA2, PAM16, PAN2, PANK1, PANX2, PARK7, PARP8, PARP9, PARPBP, PBLD, PBX2, PCCA, PCDHA9, PCDHGB4, PCGF5, PCK1, PCNA, PCSK6, PDCD4, PDCD6IP, PDE10A, PDIA3,
PDIA4, PDK4, PDP1, PDZK1, PDZK1P1, PEPD, PEX10, PGD, PGRMC2, PHC2, PHLDA3, PID1, PIDD1, PIGC, PIGT, PIK3C2B, PIK3IP1, PIP5K1B, PITX2, PKDREJ, PLA2G15, PLA2G2A, PLA2G4F, PLA2R1, PLAU,
PLCB2, PLCG2, PLEKHA2, PLP1, PLS3, PLTP, PMM1, PMPCB, PNCK, PODN, POFUT1, POFUT3, POGK, POLDIP2, POLE4, POLR1D, POR, PPARA, PPCS, PPID, PPP1R11, PPP1R14D, PPP1R15A, PPP1R15B, PPP1R1C,
PPP1R3B, PPP2R2B, PRCP, PRDM1, PRDX1, PRDX2, PRDX5, PRDX6, PRICKLE1, PRKCD, PRKX, PRKY, PRODH, PROM1, PROM2, PRPF6, PRR3, PRR5, PRRC2A, PRSS1, PRSS2, PRSS23, PRSS3, PRSS3P2, PRSS57,
PRSS8, PRUNE2, PSG1, PSG3, PSG4, PSG6, PSG7, PSG8, PSG9, PSMA7, PTK2, PTPRA, PTPRR, PTPRU, PTPRZ1, PUM2, PXK, PXMP4, PYGB, QPRT, QTMAN, R3HCC1L, RAB11FIP1, RAB11FIP5, RAB1B,
RAB1C, RAB22A, RAB3GAP2, RAB6B, RACGAP1, RAD18, RAD51C, RAD54L, RALBP1, RALGAPA2, RANBP17, RAP1GAP2, RASA3, RASGRP4, RBBP4, RBM5, RBP1, RBP4, RC3H1, RCC1, RCC2, RDH10, REEP4, REEP6, REN,
RER1, RETSAT, RGMB, RHBDL2, RHOBTB2, RHOF, RHOQ, RHOU, RHOXF1, RING1, RMI2, RNASEH2B, RND3, RNF122, RNF128, RNF135, RNF170, RNF19B, RNF227, RNF39, RNPC3, ROMO1, ROPN1, ROPN1B, ROPN1L,
RPF1, RPL11, RPL13A, RPL14, RPL22, RPL22L1, RPL23A, RPL29, RPL5, RPLP0, RPLP0P6, RPLP1, RPN2, RPS21, RPS26, RPS26P11, RPS3, RPS4X, RPS6KA1, RPSA, RPSA2, RSL24D1, RSRP1, RTF2, RTN4,
S100A14, S100A4, S100A9, SAMD9L, SAP18, SARAF, SATB1, SBF2, SCAMP3, SCARA3, SCD, SCG2, SCN2A, SCNN1A, SDC4, SDCBP2, SDHA, SDHD, SDR16C5, SEC31B, SEC61B, SEC62, SECISBP2L, SECTM1, SEL1L,
SELENBP1, SEMA3C, SEMA5A, SEMA6A, SEPHS2, SERINC3, SERINC5, SERPINA1, SERPINB5, SERPINF1, SERTAD3, SF1, SF3B3, SFTA2, SFXN3, SGK2, SHFL, SHLD1, SHLD2, SHTN1, SIGIRR, SIN3B, SINHCAF, SLAMF7, SLC10A3,
SLC11A2, SLC13A2, SLC15A1, SLC17A7, SLC17A9, SLC19A3, SLC1A5, SLC22A23, SLC25A39, SLC26A2, SLC26A3, SLC27A2, SLC27A4, SLC30A2, SLC35A5, SLC35D1, SLC35D3, SLC35E2A, SLC35E2B, SLC36A1, SLC38A10, SLC38A4, SLC39A10, SLC39A11, SLC39A2,
SLC40A1, SLC45A1, SLC45A3, SLC46A1, SLC47A1, SLC47A2, SLC4A2, SLC52A3, SLC5A10, SLC60A1, SLC6A20, SLC6A4, SLC6A6, SLC7A7, SLC9A2, SLC9A3, SLCO2B1, SMARCA1, SMG8, SMPD1, SNRNP200, SNRPD2, SNW1, SORL1, SOX4,
SP6, SPACA3, SPAG4, SPAG8, SPATA1, SPEN, SPG7, SPINDOC, SPINK1, SPINT1, SPN, SPRED2, SPTLC2, SPTLC3, SQOR, SQSTM1, SRGAP2, SRGAP3, SRI, SRRM2, SRSF10, SRSF4, SSR4, SSX2IP, ST6GAL1,
STIL, STIM1, STK24, STK38, STMN1, STON1, STON1-GTF2A1L, STRADB, STT3B, STUB1, STX16, STX7, STXBP3, STYXL2, SUCLG2, SULT2B1, SUPT16H, SUPT3H, SURF4, SUSD3, SYNE2, SYNE3, SYT7, TARBP1, TARDBP,
TAS2R19, TAS2R20, TAS2R30, TAS2R31, TAS2R33, TAS2R36, TAS2R43, TAS2R45, TAS2R46, TAS2R50, TBX3, TCERG1, TCIRG1, TCN2, TCP1, TDP2, TERF1, TEX261, TFAP2A, TFAP2C, TFCP2L1, TGFBI, TGFBR3, TGM2, TGOLN2,
THAP4, TIMM10, TJP2, TLCD1, TLCD3A, TLE1, TLE2, TLE4, TLN2, TM4SF1, TM4SF20, TM9SF2, TM9SF4, TMBIM1, TMC2, TMCC1, TMED9, TMEM141, TMEM164, TMEM200A, TMEM221, TMEM222, TMEM230, TMEM245, TMEM266,
TMEM37, TMEM44, TMEM45B, TMEM72, TMEM82, TMEM9, TMEM97, TMOD2, TMPO, TMPRSS2, TMSB15A, TMSB4X, TMX4, TNC, TNFRSF8, TNNC1, TNNC2, TNNT3, TNRC6A, TNS3, TOMM22, TOP2A, TP73, TPBGL, TPD52L2,
TPI1, TPO, TRAM1, TRARG1, TRIB3, TRIM31, TRIM32, TRIM36, TRIM38, TRIM45, TRIM56, TRIM66, TRMT11, TRPC4, TSEN2, TSPAN1, TSPAN12, TSPAN6, TTC4, TTLL10, TTLL12, TTN, TUBA1A, TUBA3C, TUBA3D,
TUBB, TUBGCP6, TUFT1, TUG1, TXLNA, TYRO3, TYSND1, UBAC1, UBD, UBE2C, UBE2D2, UBE2G2, UBE2L6, UBE2R2, UBXN10, UCHL1, UFC1, UGGT1, UNC119, UNC13D, UNC5A, UNC5B, UQCR11, UQCRC1, UQCRQ,
URAD, VEGFA, VLDLR, VPS52, VSIG2, VWDE, VXN, WASL, WDR73, WDR81, WHRN, WIPF2, WNT11, WRNIP1, XAF1, XPNPEP3, XRCC5, YARS1, YBX2, YPEL2, YTHDF2, ZBTB17, ZBTB32, ZBTB33, ZCCHC24,
ZDHHC4, ZFAND1, ZFTRAF1, ZFYVE19, ZMIZ2, ZMYM2, ZMYND8, ZNF184, ZNF251, ZNF287, ZNF362, ZNF385A, ZNF469, ZNF585A, ZNF585B, ZNF644, ZNF664, ZNHIT1, ZPBP, ZSCAN20, ZZEF1

Study: PMC9288482
